Regulator: FOXO3 (forkhead box O3)
Species: Homo sapiens
Database: RegNetwork

Targets (415):
ABCC10 ABHD4 ABI3BP ADAM12 ADAMTS6 AGTR1 AKNAD1 AKT1 AKT2 AKT3 ALDOB AMOT ANKRD63 ANO1 AP1G2 AP3S1 AR AREL1 ARHGAP12 ARHGAP5 ARHGEF9 ARID4B ARID5A ARIH1 ATP11AUN
ATXN7L1 BBC3 BCL2L11 BCL6 BCO2 BEND3 BIRC5 BRD3 BSCL2 BTF3L4 BTG1 C8B CA14 CACNA1D CACNA1E CALCR CAMKK2 CAPN11 CASK CBLL1 CCDC28A-AS1 CCND2 CCS CD2 CDH16
CDH3 CDK6 CDKN2B CEP120 CEP15 CEP83-DT CHCHD7 CHN1 CHUK CIRSR CLVS2 CNNM3 CNOT6 CNOT6L COL5A2 COLEC12 CPNE1 CRIP2 CRP CSGALNACT1 CTXN3 CUL2 CUX2 CYP26C1 DAPP1
DCTN5 DDAH1 DDB1 DHX35 DIAPH3 DISC2 DLEU2 DLG1 DLL1 DNAAF6 DNAH5 DNAJC6 DNAL1 DOCK11 DOCK3 DRG1 DYNLRB2 EEF1B2 EFNA1 EI24 EIF4EBP2 ENPP2 EP300 EPHA1 EPHA5-AS1
EPHB6 ERMN ESCO1 ESR1 ESRRG ETV5 EXOC6 EXOSC9 FAM53C FASLG FBXO3 FBXO9 FKBP7 FLI1 FMO6P FMR1-AS1 FOXG1 FOXM1 FOXP1 FOXP2 FRMD8 FSAF1 GABRA1 GADL1 GALT
GCAT GFI1B GFOD2 GFRA1 GLO1 GLRA1 GNAO1-AS1 GOLPH3L GPM6A GPR52 GRB2 GRIK3 GRM5-AS1 H2BC5 HARBI1 HBP1 HEPACAM2 HEXIM1 HEXIM2 HIVEP2 HNRNPH3 HOXA6 HOXB1 HOXB3 HSD17B8
ID2 IFT43 IGF1R IGF2BP3 IKBKB IL1RAPL1 IL21 IMPDH2 INSC IRF4 IRS4 IRX4 ISL1 ISYNA1 ITGA3 ITGB7 JADE2 KC6 KCNIP2 KIAA0040 KIAA0408 KIF20A KLF12 LARS1 LCP2
LGI1 LHFPL1 LHX8 LINC00298 LINC00299 LINC00466 LINC01102 LINC01551 LINC01619 LINC02275 LOC100128164 LOC100130899 LOC100287010 LOC100506422 LOC283856 LOX LRRTM2 MAFF MAGI2-AS3 MAML2 MARCHF6 MARCHF8 MAT1A MBD2 MCM7
MEIS1-AS3 MGMT MID1 MIR122 MIR1258 MIR1305 MIR134 MIR137 MIR137HG MIR1468 MIR154 MIR17 MIR17HG MIR18A MIR19A MIR19B1 MIR20A MIR30B MIR30C1 MIR3175 MIR323B MIR3591 MIR3692 MIR382 MIR4268
MIR4297 MIR4687 MIR4708 MIR4768 MIR4787 MIR485 MIR548AO MIR548H4 MIR583 MIR668 MIR9-3HG MIR92A1 MME MOXD2P MRRF MS4A14 MSL2 MXI1 MYF5 MYOCD N4BP2 NATD1 NDEL1 NEFM NEO1
NFATC1 NFE2L2 NKX2-1 NOG NOL4 NR1H2 NR1H3 NRG1 NSMCE4A OMD ONECUT2 OR4D11 OR52B2 OR52B4 OR5M1 OR5M11 OSTN OTULINL OTX2 PAPPA PCAT18 PCDH11X PCDH11Y PCNX1 PDE3B
PDZD7 PELI2 PET100 PFDN6 PHF12 PHLDA1 PHLPP1 PHTF2 PIK3CA PITPNM2-AS1 PKD1L1-AS1 PLAU POU4F3 PRDM1 PRDM2 PROX1 PRSS23 RALY RALYL RAPGEF3 RBP2 REXO1 RFX3 RICTOR RNU6-67P
RPGR RPS26 RRAGA RUNX1T1 RUNX2 SATB2-AS1 SCAI SCGB3A1 SCML1 SCN3A SCO2 SEMA3E SEPTIN9 SESN1 SFR1 SGK1 SH3BGRL SH3D19 SHOX2 SIAH1 SIRT1 SIRT6 SKAP1 SKOR1 SLAMF9
SLC24A2 SLC30A8 SLC38A3 SLC39A10 SLC39A7 SLC4A8 SLC9B1 SLITRK2 SLITRK6 SMAD2 SMAD3 SMAD4 SMAD7 SMC3 SMIM15 SMR3A SNX22 SNX30 SOD3 SOWAHD SOX2 SPAG16 SPATA7 SQSTM1 SRGAP2B
SRPRA ST18 STX16 STX16-NPEPL1 SYT10 SZT2 TAF2 TAS2R38 TBC1D17 TBC1D8 TBCB TBL1X TBX4 TCF15 TCP11L2 TFAP4 TGIF1 TGM4 THRA TIAM1 TMEM140 TMEM243 TMEM47 TNFSF10 TNIP1
TNK2 TOR1AIP1 TOR1AIP2 TOX4 TRAPPC13 TRIM8 TSPAN4 TSPYL4 TXNIP TYMP UBALD1 UNC5A UTP25 VAC14-AS1 VAMP5 VCAN VCPKMT VEGFA VEGFB VEZT VPS13A-AS1 VPS39 WTAPP1 WWTR1 YME1L1
YPEL5 YWHAG YWHAZ ZBTB20 ZBTB43 ZC2HC1C ZDHHC17 ZMAT4 ZMIZ1-AS1 ZNF277 ZNF366 ZNF385B ZNF395 ZNF414 ZWILCH
